Organism: Homo sapiens
Source: Harmonizome dataset TISSUES Curated Tissue Protein Expression Evidence Scores
Set type: tissue
Association: protein-tissue associations by integrating evidence from manual literature curation
Measurement: association by literature curation

Genes (527):
A4GALT, ABCB5, ABCF1, ABHD10, ADAMTS1, AGGF1, AGPAT3, AHCY, AHNAK2, AIG1, ALG8, ALOX12B, AMBRA1, AMPD3, ANGPTL4, ANKRD26, ANXA11, ANXA2, ANXA5, ANXA6, APEX1, APOBEC3A, APOBEC3B, ARHGAP18, ARL4A,
ARL6IP5, ASCC3, ATAD1, ATIC, ATP1A1, ATP1B3, ATP2C1, ATP6V0A1, ATP6V1B2, ATP6V1C1, ATP6V1G1, ATP6V1G2, ATRIP, B4GALT7, BAGE2, BATF, BAZ2B, BBS5, BIRC7, BNC1, BNIP3L, BSG, C19orf12, C6orf15, CALR,
CALU, CANX, CAPG, CARMIL2, CASP14, CBR4, CCDC80, CCDC89, CCNE2, CCNL2, CCT4, CD44, CDCA2, CDCA7L, CELA1, CENPM, CEP41, CGGBP1, CHRFAM7A, CHRM5, CHRNA3, CHRNA7, CIP2A, CIPC, CITED1,
CLPTM1, CLTC, CNFN, CNP, COA4, COG1, COL7A1, COPS7A, COQ2, CORO1A, CORO1C, CPEB1, CRISPLD1, CRISPLD2, CRLS1, CSGALNACT1, CSPG4, CSTA, CTAG1A, CTAG1B, CTAG2, CTBP2, CTSB, CTSD, CWF19L1,
CXCL10, CXCL11, CXCL9, DCD, DCT, DDR1, DDR2, DDX11, DDX11L8, DDX56, DEFB103A, DEFB103B, DHFR2, DHRS9, DHTKD1, DHX33, DNAAF5, DNAJC5, DPP9, DSC2, DSC3, DSG1, DST, DYM, DZANK1,
ECH1, ECHDC1, EEF1B2, EFEMP2, EHBP1L1, EIF2AK1, EIF2AK4, EIF3A, ELP5, ENPP2, ENTPD2, ENTPD3, ENTPD6, EPHA3, EPN3, EPS15, ERP29, ESCO1, ESYT2, EVPL, EXD2, EXOC4, EZR, FAAP100, FABP5,
FADS1, FAM89B, FANCD2, FAP, FASN, FASTKD2, FBLN5, FCRLA, FEM1A, FGFR3, FHOD3, FLNB, FLOT1, FLOT2, FNDC3B, FOXE1, FOXJ2, FRMD6, FTSJ3, FXYD3, FZD3, GADD45GIP1, GAGE1, GALR1, GANAB,
GBA2, GDAP1, GDI1, GFOD2, GGH, GHITM, GIT1, GJB6, GLRX3, GNA13, GNB1, GNB2, GNB4, GNG12, GPATCH1, GPNMB, GPR137C, GPR143, GPR153, HAUS4, HHAT, HIF1AN, HJURP, HLA-C, HMCN1,
HNRNPH1, HNRNPH3, HNRNPL, HNRNPUL2, HSP90AA1, HSP90AB1, HSP90B1, HSPA5, HSPA8, HSPB8, HUWE1, IFIH1, IGF1R, IL24, IL36G, IL9R, ILF3, INF2, ISL1, ITGA6, ITGA7, ITGB1, ITGB3, ITGB6, IVL,
JADE2, KANSL2, KIF15, KLF2, KLK7, KRT10, KRT16, KRT19, KRT6B, KRT7, KRT75, KRTCAP2, KRTCAP3, LAMA3, LAMC2, LAMTOR5, LARP6, LDB3, LGALS1, LIPK, LIPM, LIPN, LITAF, LNX2, LONP2,
LRIF1, LRRC40, LRRC8E, LRRFIP1, LTAP1, LYSET, MAGEC2, MAN2A2, MAP3K3, MCAM, MCFD2, MED8, MELK, MELTF, METTL4, MGAT4B, MICALL1, MKLN1, MKRN2, MLANA, MMP14, MMP2, MOCOS, MPRIP, MRPL11,
MRPL21, MRPL28, MRPS35, MRTFA, MST1R, MTIF3, MTMR12, MTMR14, MUL1, MUM1, MVP, MYH11, NACC1, NAIF1, NAP1L1, NBL1, NCAPG, NCOA4, NCSTN, NFE2L2, NOMO1, NPLOC4, NRBF2, NRTN, NUCLEOLIN,
NUDT13, OR2C3, P4HB, PADI3, PAPOLG, PARP8, PARP9, PDCD6IP, PDIA3, PDIA4, PDIA6, PDSS2, PERP, PGS1, PI3, PIGQ, PIP4P2, PLA1A, PLAAT4, PLAT, PLEKHA4, PLEKHF2, PMEL, PNN, PNPT1,
PODXL2, PPHLN1, PPIB, PPL, PPP4R3A, PPP6R3, PRDX1, PRDX2, PRELID1, PRELID2, PREX1, PSMA5, PSMB2, PSMB3, PSMB4, PSME1, PTBP1, PTK2, PTK6, PYROXD1, QSOX2, RAB11FIP5, RAB14, RAB1B, RAB23,
RAB27A, RAB27B, RAB2A, RAB30, RAB31, RAB35, RAB38, RAB5A, RAB5B, RAB5C, RAB7A, RAB8B, RAC1, RAI1, RALGAPB, RAMAC, RAN, RAVER2, RBBP4, RBM12, RBM15, RC3H2, RCC2, RDH16, RETREG1,
RFX7, RGS5, RHEB, RIOX2, RNASE7, RNF20, RNF213, RNF31, RNF4, RO60, RPL23A, RPN1, RPRD1B, RRM2, S100A10, S100A11, S100A16, S100A2, S100A7, S100A8, S100A9, SAMTOR, SAP18, SCAF4, SCIN,
SDCBP, SDR16C5, SEC22B, SENP2, SENP3, SERPINB1, SERPINF1, SFN, SGK1, SH3BGRL3, SH3BP1, SHPK, SINHCAF, SKIC3, SLC16A1, SLC17A9, SLC1A4, SLC1A5, SLC24A5, SLC2A1, SLC33A1, SLC3A2, SLC43A3, SLC45A2, SLC7A8,
SLTM, SMARCAD1, SMYD3, SNAI2, SNAPIN, SND1, SPANXC, SPECC1L, SPG11, SPIDR, SPINK5, SPRR1A, SPRR1B, SPRR2D, SPRR2E, SPRR3, SPSB1, SRI, ST7, ST8SIA1, STIP1, STK40, STOM, STOX2, SUGCT,
SUPT6H, SYNGR1, SYPL1, TACO1, TAPBP, TECR, TFDP2, TFRC, TGM1, THAP4, TM9SF1, TMED1, TMED10, TMEM33, TMEM45A, TMEM64, TMEM9, TMTC2, TNC, TNRC6C, TP63, TPM3, TPM4, TPP1, TPT1,
TRIM4, TRPV2, TSC22D3, TUBA1B, TUBA1C, TWF2, TYR, TYRP1, UAP1L1, UBAP2L, UBE2O, UBE2Q1, UBE2Q2, UBE3A, UGCG, USP10, USP15, USP48, USPL1, VAV3, VCPIP1, VKORC1L1, VPS18, VPS25, VPS37A,
VPS4A, WARS1, WASL, WDR33, WDR48, WDR81, WWC2, YTHDF1, YWHAB, YWHAE, YWHAH, YWHAQ, YWHAZ, ZBTB2, ZCCHC9, ZFP90, ZFYVE1, ZMYM6, ZNF271P, ZNF280A, ZNF48, ZNF526, ZNF598, ZNF622, ZNF689,
ZNF786, ZRANB1

Set: epidermal cell
Cell of epidermis in animals. (BRENDA Tissue and Enzyme Source Ontology, BTO_0001470)
